# H3-H4 histone complex chaperone activity

Organism: Mus musculus
Source: Gene Ontology annotations
Aspect: molecular function
Evidence codes: IBA biological aspect of ancestor

A histone chaperone that carries a H3-H4 histone complex.

Genes annotated directly (1):
- Chaf1a (chromatin assembly factor 1, subunit A): enables, IBA

Further genes annotated to more specific terms (1):
Daxx

Identifier: GO:0000510
Synonyms: H3-H4 histone carrier activity
Parent terms: is a histone chaperone activity
Child terms with annotated genes: ATP-dependent H3-H4 histone complex chaperone activity (1)
